seam cell fusion variant WBPhenotype:0000166
Caenorhabditis elegans, WormEnrichr library RNAi Phenotypes WormBase 2018

Set type: genes associated with a phenotype

Genes (14):
kin-20, pup-2, T08B2.4, pnk-4, puf-9, egl-18, rack-1, R07H5.11, cuti-1, acn-1, ceh-16, sea-2, tim-1, xpo-1
